# lipopolysaccharide transfer activity

Organism: Pseudomonas aeruginosa PAO1
Source: Gene Ontology annotations
Aspect: molecular function
Evidence codes: IEA electronic annotation

Removes a lipopolysaccharide (LPS) from the outer leaflet of a donor membrane, transports it through the aqueous phase while protected in a hydrophobic pocket, and brings it to the outer leaflet of an acceptor membrane.

Genes annotated directly (1):
- PA4459 (hypothetical protein): enables, IEA

Identifier: GO:0140332
Synonyms: intermembrane lipopolysaccharide transfer activity; intermembrane lipopolysaccharide transporter activity; intermembrane LPS transporter activity; lipopolysaccharide carrier activity
Parent terms: is a lipid transfer activity
